# Human betaherpesvirus 5 DNA packaging terminase subunit 2 (gene: UL56)

Organism: Homo sapiens
Source: Enrichr library Virus-Host PPI P-HIPSTer 2020
Set type: human proteins that interact, or are predicted to interact, with a virus or viral protein
Resource: http://phipster.org/

Genes (9):
PTK2B, YWHAQ, YWHAB, PTK2, YWHAE, SFN, YWHAH, YWHAG, YWHAZ
